GO Molecular Function Annotations 2025
Organism: Homo sapiens
Source: Harmonizome
curated annotations of genes with molecular functions

MYH3, MYH6, MYH8, PPP1CB (myosin phosphatase activity; Catalysis of the reaction: phosphomyosin + H2O = myosin + phosphate. (Gene Ontology, GO_0017018))
ZCWPW1 (histone H3K4me3 reader activity)
PSMC3IP (recombinase activator activity)
CYP4A22 (16-hydroxypalmitate dehydrogenase activity)
AHCY, AHCYL1, AHCYL2 (adenosylhomocysteinase activity; Catalysis of the reaction: S-adenosyl-L-homocysteine + H2O = adenosine + L-homocysteine. (Gene Ontology, GO_0004013))
PDE12 (oligoribonucleotidase activity)
ELAC1, ELAC2 (3'-tRNA processing endoribonuclease activity)
PMM1, PMM2 (phosphomannomutase activity; Catalysis of the reaction: alpha-D-mannose 1-phosphate = D-mannose 6-phosphate. (Gene Ontology, GO_0004615))
COMMD3-BMI1, RNF2, UBE2I (RING-like zinc finger domain binding; Interacting selectively and non-covalently with a RING-like zinc finger domain domain of a protein. The RING-like domain is a zinc finger domain that is related to the C3HC4 RING finger domain. (Gene Ontology, GO_0071535))
APOA2, APOL2, APOL5, HSPD1, PLTP, TREM2 (high-density lipoprotein particle binding; Interacting selectively and non-covalently with high-density lipoprotein particle, a lipoprotein particle with a high density (typically 1.063-1.21 g/ml) and a diameter of 5-10 nm that contains APOAs and may contain APOCs and APOE. (Gene Ontology, GO_0008035))
ALPL, PDXP (pyridoxal phosphatase activity; Catalysis of the reaction: pyridoxal 5'-phosphate + H2O = pyridoxal + phosphate. (Gene Ontology, GO_0033883))
ABCA4, RBP4, STRA6 (retinol transmembrane transporter activity)
SLC25A10 (thiosulfate transmembrane transporter activity)
P2RY14, P2RY6 (G protein-coupled UDP receptor activity)
XDH (xanthine dehydrogenase activity; Catalysis of the reaction: xanthine + NAD+ + H2O = urate + NADH + H+. (Gene Ontology, GO_0004854))
AQP8, RHAG (methylammonium transmembrane transporter activity)
MINPP1 (inositol hexakisphosphate 2-phosphatase activity; Catalysis of the reaction: myo-inositol hexakisphosphate + H2O = myo-inositol 1,3,4,5,6-pentakisphosphate + phosphate. (Gene Ontology, GO_0052826))
XYLB (D-xylulokinase activity)
LSM3, METTL16 (U6 snRNA 3'-end binding; Interacting selectively and non-covalently with the 3' end of the U6 small nuclear RNA (U6 snRNA). (Gene Ontology, GO_0030629))
FASN (fatty acid synthase activity; Catalysis of the reaction: acetyl-CoA + n malonyl-CoA + 2n NADPH + 2n H+ = long-chain fatty acid + n+1 CoA + n CO2 + 2n NADP+. (Gene Ontology, GO_0004312))
SLC19A1, SLC46A1 (methotrexate transmembrane transporter activity)
NSD3 (histone H3K27 dimethyltransferase activity)
AMDHD1 (imidazolonepropionase activity; Catalysis of the reaction: (S)-3-(4-oxo-4,5-dihydro-1H-imidazol-5-yl)propanoic acid + H(2)O = N-formimidoyl-L-glutamate + H(+). (Gene Ontology, GO_0050480))
KCNK4, TRPA1 (temperature-gated ion channel activity; Catalysis of the transmembrane transfer of an ion by a channel that opens in response to a temperature stimulus (e.g. exposure to a temperature range different than the optimal temperature for that organism). (Gene Ontology, GO_0097603))
SLC1A1 (D-aspartate transmembrane transporter activity)
SUN1, SUN2, SYNE1, SYNE2, SYNE3 (cytoskeleton-nuclear membrane anchor activity)
HINT1, SENP1, SENP2, SENP3, SENP5, USPL1 (deSUMOylase activity)
SRR (threonine racemase activity; Catalysis of the reaction: L-threonine = D-threonine. (Gene Ontology, GO_0018114))
DNTT (DNA nucleotidylexotransferase activity; Catalysis of the reaction: deoxynucleoside triphosphate + DNA(n) = diphosphate + DNA(n+1). (Gene Ontology, GO_0003912))
PRMT2 (histone H3R8 methyltransferase activity)
